Organism: Sus scrofa
Source: Gene Ontology annotations
Aspect: molecular function
Evidence codes: IBA biological aspect of ancestor; IEA electronic annotation; ISS sequence or structural similarity

Genes annotated directly (1):
- CD40LG (CD40 ligand): enables, ISS

Genes annotated directly: enables, IBA; IEA (6):
TPX2, ETAA1, FAM20A, CAB39, DELE1, PARP16

Genes annotated directly: enables, IBA (10):
A0A287A0E5, A0A287B846, CAB39L, DBF4, DBF4B, IGF2, PARP8, RHEB, RHEBL1, SAMD15

Genes annotated directly: enables, IEA; IBA (5):
MTCP1 STRADA STRADB TCL1A TCL1B

Genes annotated directly: enables, IEA (25):
IQGAP1, MAPRE3, SLC27A1, CCND1, MAP2K2, MAP3K12, TOPBP1, DAB2IP, DDX3X, MAP2K1, MAP3K13, RAD50, MOB1A, CCND3, AXIN1, CDK5R1, CCDC88A, CCND2, SPRY2, MLST8, SAV1, TGFB1, GCN1, ABL1, FERMT2

Further genes annotated to more specific terms (10):
- A0A286ZHX0
- A0A8W4FNH2
- CCNK (cyclin K)
- CCNT1 (cyclin T1)
- CCNT2 (cyclin T2)
- CCNYL1 (cyclin Y like 1)
- CDK5R2 (cyclin dependent kinase 5 regulatory subunit 2)
- CKS1B (CDC28 protein kinase regulatory subunit 1B)
- CKS2 (CDC28 protein kinase regulatory subunit 2)
- MNAT1 (MNAT1 component of CDK activating kinase)

GO term: protein serine/threonine kinase activator activity
Binds to and increases the activity of a protein serine/threonine kinase.
Identifier: GO:0043539
Synonyms: protein ser/thr kinase activator activity
Parent terms: is a protein kinase activator activity
Child terms with annotated genes: cyclin-dependent protein serine/threonine kinase activator activity (14)
